Organism: Xenopus tropicalis
Source: Alliance of Genome Resources disease annotations
Evidence codes: IEA electronic annotation

Associated genes (1):
- fuca1 (alpha-L-fucosidase 1): implicated via orthology, IEA based on FUCA1 (Hsa), Fuca1 (Mmu)

Disease: fucosidosis
An autosomal recessive lysosomal storage disease caused by a deficiency of ALPHA-L-FUCOSIDASE activity resulting in an accumulation of fucose containing SPHINGOLIPIDS; GLYCOPROTEINS, and mucopolysaccharides (GLYCOSAMINOGLYCANS) in lysosomes. The infantile form (type I) features psychomotor deterioration, MUSCLE SPASTICITY, coarse facial features, growth retardation, skeletal abnormalities, visceromegaly, SEIZURES, recurrent infections, and MACROGLOSSIA, with death occurring in the first decade of life. Juvenile fucosidosis (type II) is the more common variant and features a slowly progressive decline in neurologic function and angiokeratoma corporis diffusum. Type II survival may be through the fourth decade of life. (From Menkes, Textbook of Child Neurology, 5th ed, p87; Am J Med Genet 1991 Jan;38(1):111-31)
Identifier: DOID:14500
Synonyms: A-fucosidase deficiency; alpha-fucosidase deficiency; alpha Fucosidase Deficiency Disease; alpha-Fucosidase Deficiency Diseases; alpha-L-Fucosidase Deficiency; alpha L Fucosidase Deficiency Disease
Parent terms: is a carbohydrate metabolic disorder; is a Lysosomal Storage Diseases, Nervous System
